RNF113A (Homo sapiens): relations recorded in curated interaction databases

RNF113A interacts with AASDH (IntAct/BioGRID) [PMID 28514442, 33961781]; ABCD3 (BioGRID) [PMID 35819319]; ABCF1 (BioGRID) [PMID 35819319]; ABCF2 (BioGRID) [PMID 35819319]; ACACA (BioGRID) [PMID 35819319]; ACIN1 (BioGRID) [PMID 35819319]; ACTC1 (BioGRID) [PMID 30890647]; ACTG1 (BioGRID) [PMID 35819319]; AFG2A (BioGRID) [PMID 35819319]; AFG2B (BioGRID) [PMID 35819319]; AGK (BioGRID) [PMID 35819319]; AGO2 (BioGRID) [PMID 35819319]; AGO3 (BioGRID) [PMID 35819319]; AIFM1 (BioGRID) [PMID 35819319]; AIMP1 (BioGRID) [PMID 35819319]; AIMP2 (BioGRID) [PMID 35819319]; AKAP8 (BioGRID) [PMID 35819319]; AKAP8L (BioGRID) [PMID 35819319]; ALYREF (BioGRID) [PMID 35819319]; AMBRA1 (BioGRID) [PMID 35819319]; ANKHD1 (BioGRID) [PMID 35819319]; ANKRD17 (BioGRID) [PMID 35819319]; ANXA2 (BioGRID) [PMID 35819319]; APEX1 (BioGRID) [PMID 34079125]; APPBP2 (BioGRID) [PMID 35819319].
RNF113A interacts with ARGLU1 (BioGRID) [PMID 35819319]; ARL6IP4 (BioGRID) [PMID 35819319]; ARMC7 (IntAct) [PMID 33509932]; ASAP1 (BioGRID) [PMID 35819319]; ASAP2 (BioGRID) [PMID 35819319]; ATAD3A (BioGRID) [PMID 35819319]; ATF1 (BioGRID) [PMID 35819319]; ATP1A1 (BioGRID) [PMID 35819319]; ATP2A2 (BioGRID) [PMID 35819319]; ATP5F1A (BioGRID) [PMID 35819319]; ATP5F1C (BioGRID) [PMID 35819319]; ATXN2L (BioGRID) [PMID 35819319]; AURKAIP1 (BioGRID) [PMID 35819319]; BAG3 (BioGRID) [PMID 35819319]; BANF1 (BioGRID) [PMID 35819319]; BBX (BioGRID) [PMID 35819319]; BCLAF1 (BioGRID) [PMID 35819319]; BDH1 (BioGRID) [PMID 35819319]; BOLA2 (BioGRID) [PMID 35819319]; BOLA2B (BioGRID) [PMID 35819319]; BOP1 (BioGRID) [PMID 35819319]; BRIX1 (BioGRID) [PMID 35819319]; BRMS1 (BioGRID) [PMID 35819319]; BUD13 (IntAct) [PMID 33509932]; C11orf98 (BioGRID) [PMID 35819319].
RNF113A interacts with C18orf21 (BioGRID) [PMID 35819319]; C1QBP (BioGRID) [PMID 35819319]; C1orf35 (BioGRID) [PMID 35819319]; C7orf50 (BioGRID) [PMID 35819319]; C8orf33 (BioGRID) [PMID 35819319]; CAD (BioGRID) [PMID 35819319]; CALML5 (BioGRID) [PMID 35819319]; CAMSAP3 (BioGRID) [PMID 35819319]; CAND1 (BioGRID) [PMID 35819319]; CANX (IntAct/BioGRID) [PMID 30021884]; CAPRIN1 (BioGRID) [PMID 35819319]; CAPZA2 (BioGRID) [PMID 35819319]; CAPZB (BioGRID) [PMID 35819319]; CARNMT1 (IntAct/BioGRID) [PMID 26186194, 28514442, 33961781, 35819319]; CBX3 (BioGRID) [PMID 35819319]; CCAR1 (IntAct/BioGRID) [PMID 22365833]; CDC5L (IntAct/BioGRID) [PMID 33509932, 35819319]; CDK13 (BioGRID) [PMID 35819319]; CDKN2AIP (BioGRID) [PMID 35819319]; CFAP20 (BioGRID) [PMID 35819319]; CFL1 (BioGRID) [PMID 35819319]; CHCHD3 (BioGRID) [PMID 35819319]; CHD1 (BioGRID) [PMID 35819319]; CHD3 (BioGRID) [PMID 35819319]; CHD4 (BioGRID) [PMID 35819319].
RNF113A interacts with CHD6 (BioGRID) [PMID 35819319]; CHERP (BioGRID) [PMID 35819319]; CHN2 (BioGRID) [PMID 35819319]; CHTOP (BioGRID) [PMID 35819319]; CIR1 (BioGRID) [PMID 35819319]; CLNS1A (BioGRID) [PMID 35819319]; CNBP (BioGRID) [PMID 35819319]; CNNM4 (BioGRID) [PMID 35819319]; CNOT4 (BioGRID) [PMID 35819319]; COIL (BioGRID) [PMID 34079125]; CPT1A (BioGRID) [PMID 35819319]; CRIPT (IntAct) [PMID 33509932]; CRKL (BioGRID) [PMID 35819319]; CRNKL1 (IntAct) [PMID 33509932]; CRTC3 (BioGRID) [PMID 35819319]; CSDE1 (BioGRID) [PMID 35819319]; CSE1L (BioGRID) [PMID 35819319]; CSNK1A1 (BioGRID) [PMID 35819319]; CSNK2A1 (IntAct/BioGRID) [PMID 28514442, 32460013, 33961781, 36736316]; CSNK2A2 (IntAct/BioGRID) [PMID 28514442, 33961781, 36736316]; CSNK2A3 (BioGRID) [PMID 36736316]; CTCF (BioGRID) [PMID 35819319]; CTNND1 (BioGRID) [PMID 35819319]; CTTN (BioGRID) [PMID 35819319]; CUL1 (BioGRID) [PMID 35819319].
RNF113A interacts with CUL2 (BioGRID) [PMID 35819319]; CUL3 (BioGRID) [PMID 35563538]; CWC15 (IntAct) [PMID 33509932]; CWC22 (IntAct) [PMID 33509932]; CWC27 (IntAct) [PMID 33509932]; CXCR4 (BioGRID) [PMID 28978524]; DARS1 (BioGRID) [PMID 35819319]; DCAF10 (BioGRID) [PMID 35819319]; DCAF5 (BioGRID) [PMID 35819319]; DCAF7 (BioGRID) [PMID 35819319]; DCAF8 (BioGRID) [PMID 35819319]; DCTN1 (BioGRID) [PMID 35819319]; DDB1 (BioGRID) [PMID 35819319]; DDOST (BioGRID) [PMID 35819319]; DDX17 (BioGRID) [PMID 35819319]; DDX18 (BioGRID) [PMID 35819319]; DDX21 (BioGRID) [PMID 35819319]; DDX23 (BioGRID) [PMID 35819319]; DDX24 (BioGRID) [PMID 35819319]; DDX27 (BioGRID) [PMID 35819319]; DDX3X (BioGRID) [PMID 35819319]; DDX41 (BioGRID) [PMID 35819319]; DDX46 (BioGRID) [PMID 35819319]; DDX5 (BioGRID) [PMID 35819319]; DDX50 (BioGRID) [PMID 35819319].
RNF113A interacts with DDX54 (BioGRID) [PMID 35819319]; DERL1 (BioGRID) [PMID 35819319]; DHCR7 (BioGRID) [PMID 35819319]; DHX15 (BioGRID) [PMID 35819319]; DHX16 (IntAct) [PMID 33509932]; DHX30 (BioGRID) [PMID 35819319]; DHX36 (BioGRID) [PMID 35819319]; DHX9 (BioGRID) [PMID 35819319]; DIAPH1 (BioGRID) [PMID 35819319]; DICER1 (BioGRID) [PMID 35819319]; DLD (BioGRID) [PMID 35819319]; DNAJA1 (BioGRID) [PMID 35819319]; DNAJA2 (BioGRID) [PMID 35819319]; DNAJA3 (BioGRID) [PMID 35819319]; DNAJB6 (BioGRID) [PMID 35819319]; DNAJC10 (BioGRID) [PMID 35819319]; DNTTIP1 (BioGRID) [PMID 35819319]; DSG1 (BioGRID) [PMID 35819319]; DSP (BioGRID) [PMID 35819319]; DSTN (BioGRID) [PMID 35819319]; EBNA1BP2 (BioGRID) [PMID 35819319]; EEF1A1 (BioGRID) [PMID 35819319]; EEF1D (BioGRID) [PMID 35819319]; EEF1E1 (BioGRID) [PMID 35819319]; EEF1G (BioGRID) [PMID 35819319].
RNF113A interacts with EEF2 (BioGRID) [PMID 35819319]; EEIG2 (BioGRID) [PMID 35819319]; EFTUD2 (IntAct) [PMID 33509932]; EGLN3 (BioGRID) [PMID 26972000]; EIF3J (BioGRID) [PMID 33961781]; EIF4B (BioGRID) [PMID 34686315]; EIF4E (BioGRID) [PMID 35819319]; EIF4ENIF1 (BioGRID) [PMID 35819319]; EIF5B (BioGRID) [PMID 35819319]; EIF6 (BioGRID) [PMID 35819319]; ELAVL1 (BioGRID) [PMID 35819319]; ELOB (BioGRID) [PMID 35819319]; ELOC (BioGRID) [PMID 35819319]; EMD (BioGRID) [PMID 35819319]; EPB41L5 (BioGRID) [PMID 35819319]; EPRS1 (BioGRID) [PMID 35819319]; ERF (BioGRID) [PMID 35819319]; ERH (BioGRID) [PMID 35819319]; ESYT2 (BioGRID) [PMID 35819319]; ETV3 (BioGRID) [PMID 35819319]; EWSR1 (BioGRID) [PMID 24999758, 35819319]; EXOSC4 (BioGRID) [PMID 35819319]; EXOSC6 (BioGRID) [PMID 35819319]; FAM120A (BioGRID) [PMID 35819319]; FAM193A (BioGRID) [PMID 35819319].
RNF113A interacts with FAM83B (BioGRID) [PMID 35819319]; FARSA (BioGRID) [PMID 35819319]; FASN (BioGRID) [PMID 35819319]; FAU (BioGRID) [PMID 35819319]; FBL (BioGRID) [PMID 35819319]; FBXO21 (BioGRID) [PMID 35819319]; FBXO31 (BioGRID) [PMID 35819319]; FECH (BioGRID) [PMID 35819319]; FEM1A (BioGRID) [PMID 33961781]; FHL2 (BioGRID) [PMID 35819319]; FLNA (BioGRID) [PMID 35819319]; FMR1 (BioGRID) [PMID 35819319]; FOXP4 (BioGRID) [PMID 35819319]; FTSJ3 (BioGRID) [PMID 35819319]; FUS (BioGRID) [PMID 35819319]; FXR1 (BioGRID) [PMID 35819319]; FXR2 (BioGRID) [PMID 35819319]; G3BP1 (BioGRID) [PMID 35819319]; G3BP2 (BioGRID) [PMID 35819319]; G6PD (BioGRID) [PMID 35819319]; GADD45GIP1 (BioGRID) [PMID 35819319]; GALK1 (BioGRID) [PMID 35819319]; GAPDH (BioGRID) [PMID 35819319]; GART (BioGRID) [PMID 35819319]; GATA3 (BioGRID) [PMID 35819319].
RNF113A interacts with GATAD2A (BioGRID) [PMID 35819319]; GATAD2B (BioGRID) [PMID 35819319]; GCDH (BioGRID) [PMID 35819319]; GCN1 (BioGRID) [PMID 35819319]; GEMIN5 (BioGRID) [PMID 35819319]; GFPT1 (BioGRID) [PMID 35819319]; GIGYF1 (BioGRID) [PMID 35819319]; GIGYF2 (BioGRID) [PMID 35819319]; GNAS (BioGRID) [PMID 35819319]; GNB2 (BioGRID) [PMID 35819319]; GNL2 (BioGRID) [PMID 35819319]; GNL3 (BioGRID) [PMID 35819319]; GPATCH4 (BioGRID) [PMID 35819319]; GPKOW (IntAct) [PMID 33509932]; GRSF1 (BioGRID) [PMID 35819319]; GRWD1 (BioGRID) [PMID 35819319]; GSE1 (BioGRID) [PMID 35819319]; GTF3C1 (BioGRID) [PMID 35819319]; GTF3C2 (BioGRID) [PMID 35819319]; GTF3C4 (BioGRID) [PMID 35819319]; GTF3C5 (BioGRID) [PMID 35819319]; GTPBP4 (BioGRID) [PMID 35819319]; GZF1 (BioGRID) [PMID 35819319]; H1-0 (BioGRID) [PMID 35819319]; H1-10 (BioGRID) [PMID 35819319].
RNF113A interacts with H1-2 (BioGRID) [PMID 35819319]; H1-3 (BioGRID) [PMID 35819319]; H1-4 (BioGRID) [PMID 35819319]; H1-5 (BioGRID) [PMID 35819319]; H2AC4 (BioGRID) [PMID 35819319]; H2AC8 (BioGRID) [PMID 35819319]; H2BC5 (BioGRID) [PMID 35819319]; H3-3A (BioGRID) [PMID 35819319]; H3-3B (BioGRID) [PMID 35819319]; H4C1 (BioGRID) [PMID 35819319]; H4C11 (BioGRID) [PMID 35819319]; H4C12 (BioGRID) [PMID 35819319]; H4C13 (BioGRID) [PMID 35819319]; H4C14 (BioGRID) [PMID 35819319]; H4C15 (BioGRID) [PMID 35819319]; H4C16 (BioGRID) [PMID 35819319]; H4C2 (BioGRID) [PMID 35819319]; H4C3 (BioGRID) [PMID 35819319]; H4C4 (BioGRID) [PMID 35819319]; H4C5 (BioGRID) [PMID 35819319]; H4C6 (BioGRID) [PMID 35819319]; H4C8 (BioGRID) [PMID 35819319]; H4C9 (BioGRID) [PMID 35819319]; HADHA (BioGRID) [PMID 35819319]; HAT1 (BioGRID) [PMID 35819319].
RNF113A interacts with HAX1 (BioGRID) [PMID 35819319]; HDAC1 (BioGRID) [PMID 35819319]; HELZ (BioGRID) [PMID 35819319]; HLTF (BioGRID) [PMID 35819319]; HMG20B (BioGRID) [PMID 35819319]; HNF4A (BIND) [PMID 14988562]; HNRNPA1 (BioGRID) [PMID 35819319]; HNRNPA2B1 (BioGRID) [PMID 35819319]; HNRNPA3 (BioGRID) [PMID 35819319]; HNRNPC (BioGRID) [PMID 35819319]; HNRNPD (BioGRID) [PMID 35819319]; HNRNPF (BioGRID) [PMID 35819319]; HNRNPH1 (BioGRID) [PMID 35819319]; HNRNPK (BioGRID) [PMID 35819319]; HNRNPL (BioGRID) [PMID 35819319]; HNRNPM (BioGRID) [PMID 35819319]; HNRNPR (BioGRID) [PMID 35819319]; HNRNPU (BioGRID) [PMID 35819319]; HNRNPUL1 (BioGRID) [PMID 35819319]; HNRNPUL2 (BioGRID) [PMID 35819319]; HP1BP3 (BioGRID) [PMID 35819319]; HSD17B4 (BioGRID) [PMID 35819319]; HSP90AB1 (BioGRID) [PMID 35819319]; HSPA1A (BioGRID) [PMID 35819319]; HSPA1B (BioGRID) [PMID 35819319].
RNF113A interacts with HSPA5 (BioGRID) [PMID 35819319]; HSPA7 (BioGRID) [PMID 35819319]; HSPA8 (BioGRID) [PMID 35819319]; HSPA9 (BioGRID) [PMID 35819319]; HSPB1 (BioGRID) [PMID 35819319]; HSPB8 (BioGRID) [PMID 35819319]; HSPD1 (BioGRID) [PMID 35819319]; IARS1 (BioGRID) [PMID 35819319]; ID2 (BioGRID) [PMID 26735018]; IFRD1 (BioGRID) [PMID 35819319]; IK (IntAct/BioGRID) [PMID 22365833]; ILF3 (IntAct/BioGRID) [PMID 22365833, 35819319]; ILVBL (BioGRID) [PMID 35819319]; IMMT (BioGRID) [PMID 35819319]; INTS6 (BioGRID) [PMID 35819319]; IQGAP1 (BioGRID) [PMID 35819319]; KARS1 (BioGRID) [PMID 35819319]; KDM1A (BioGRID) [PMID 35819319]; KHSRP (BioGRID) [PMID 35819319]; KLHDC3 (BioGRID) [PMID 35819319]; KPNA2 (BioGRID) [PMID 35819319]; KPNB1 (IntAct/BioGRID) [PMID 26496610]; KPRP (BioGRID) [PMID 35819319]; KRT18 (BioGRID) [PMID 35819319]; KRT19 (BioGRID) [PMID 35819319].
RNF113A interacts with KRT2 (BioGRID) [PMID 35819319]; LARP1 (BioGRID) [PMID 35819319]; LARP4B (BioGRID) [PMID 35819319]; LARS1 (BioGRID) [PMID 35819319]; LAS1L (BioGRID) [PMID 35819319]; LEMD2 (BioGRID) [PMID 35819319]; LGALS1 (BioGRID) [PMID 35819319]; LLPH (BioGRID) [PMID 35819319]; LMNA (IntAct/BioGRID) [PMID 22412018, 29568061, 32344865, 35819319]; LMNB1 (BioGRID) [PMID 35819319]; LMNB2 (BioGRID) [PMID 35819319]; LRRC59 (BioGRID) [PMID 35819319]; LSM14A (BioGRID) [PMID 35819319]; LUC7L (BioGRID) [PMID 35819319]; LUC7L2 (BioGRID) [PMID 35819319]; LUC7L3 (BioGRID) [PMID 35819319]; LYAR (BioGRID) [PMID 35819319]; LYRM4 (BioGRID) [PMID 35819319]; MAGED1 (BioGRID) [PMID 35819319]; MAGED2 (BioGRID) [PMID 35819319]; MAP4 (BioGRID) [PMID 35819319]; MARS1 (BioGRID) [PMID 35819319]; MATR3 (BioGRID) [PMID 35819319]; MBD2 (BioGRID) [PMID 35819319]; MBD3 (BioGRID) [PMID 35819319].
RNF113A interacts with MBOAT7 (BioGRID) [PMID 35819319]; MCCC2 (BioGRID) [PMID 35819319]; MCM3AP (BioGRID) [PMID 35819319]; MCM7 (BioGRID) [PMID 35819319]; MEPCE (BioGRID) [PMID 35819319]; MFAP1 (BioGRID) [PMID 35819319]; MGMT (BioGRID) [PMID 35819319]; MIDEAS (BioGRID) [PMID 35819319]; MISP (BioGRID) [PMID 35819319]; MKI67 (BioGRID) [PMID 35819319]; MOV10 (BioGRID) [PMID 35819319]; MRPS17 (BioGRID) [PMID 35819319]; MRPS18B (BioGRID) [PMID 35819319]; MRPS22 (BioGRID) [PMID 35819319]; MRPS25 (BioGRID) [PMID 35819319]; MSH6 (BioGRID) [PMID 35819319]; MSI2 (BioGRID) [PMID 35819319]; MSL1 (BioGRID) [PMID 35819319]; MTA1 (BioGRID) [PMID 35819319]; MTA2 (BioGRID) [PMID 35819319]; MTCL2 (BioGRID) [PMID 35819319]; MTHFD1 (BioGRID) [PMID 35819319]; MTHFD2 (BioGRID) [PMID 35819319]; MTPAP (BioGRID) [PMID 35819319]; MYBBP1A (BioGRID) [PMID 35819319].
RNF113A interacts with MYD88 (BioGRID) [PMID 35819319]; MYEF2 (BioGRID) [PMID 35819319]; MYH9 (BioGRID) [PMID 35819319]; MYL6 (BioGRID) [PMID 35819319]; NAA40 (BioGRID) [PMID 33916271]; NAP1L1 (BioGRID) [PMID 35819319]; NAT10 (BioGRID) [PMID 35819319]; NCL (BioGRID) [PMID 35819319]; NCOA3 (BioGRID) [PMID 35819319]; NCOR2 (BioGRID) [PMID 35819319]; NDUFS1 (BioGRID) [PMID 35819319]; NEPRO (BioGRID) [PMID 35819319]; NFS1 (BioGRID) [PMID 35819319]; NHERF1 (BioGRID) [PMID 35819319]; NIFK (BioGRID) [PMID 35819319]; NIP7 (BioGRID) [PMID 35819319]; NKAP (BioGRID) [PMID 35819319]; NKRF (BioGRID) [PMID 35819319]; NOLC1 (BioGRID) [PMID 35819319]; NOM1 (BioGRID) [PMID 35819319]; NONO (BioGRID) [PMID 35819319]; NOP16 (BioGRID) [PMID 35819319]; NOP2 (BioGRID) [PMID 35819319]; NOP56 (BioGRID) [PMID 35819319]; NPM1 (BioGRID) [PMID 35819319].
RNF113A interacts with NPM3 (BioGRID) [PMID 35819319]; NSUN2 (BioGRID) [PMID 35819319]; NTPCR (BioGRID) [PMID 35819319]; NUFIP2 (BioGRID) [PMID 35819319]; NUP153 (BioGRID) [PMID 35819319]; NUP214 (BioGRID) [PMID 35819319]; NUP50 (BioGRID) [PMID 34079125]; NUP62 (BioGRID) [PMID 35819319]; NUP88 (BioGRID) [PMID 35819319]; NUP98 (BioGRID) [PMID 35819319]; OPA1 (BioGRID) [PMID 35819319]; OXA1L (BioGRID) [PMID 35819319]; P4HA1 (BioGRID) [PMID 35819319]; PABPC1 (BioGRID) [PMID 35819319]; PABPC4 (BioGRID) [PMID 35819319]; PARK7 (BioGRID) [PMID 35819319]; PATZ1 (BioGRID) [PMID 35819319]; PC (BioGRID) [PMID 35819319]; PCBP1 (BioGRID) [PMID 35819319]; PCBP2 (BioGRID) [PMID 35819319]; PCDH7 (IntAct/BioGRID) [PMID 26496610]; PCLAF (BioGRID) [PMID 35819319]; PCNA (BioGRID) [PMID 35819319]; PES1 (BioGRID) [PMID 35819319]; PFKL (BioGRID) [PMID 35819319].
RNF113A interacts with PFKP (BioGRID) [PMID 35819319]; PGAM5 (BioGRID) [PMID 35819319]; PHF5A (IntAct) [PMID 33509932]; PHF6 (BioGRID) [PMID 35819319]; PHGDH (BioGRID) [PMID 35819319]; PKM (BioGRID) [PMID 35819319]; PKP3 (BioGRID) [PMID 35819319]; PLEC (BioGRID) [PMID 35819319]; PLEKHA4 (BioGRID) [PMID 31091453]; PLOD1 (BioGRID) [PMID 35819319]; PLRG1 (IntAct) [PMID 33509932]; PNN (BioGRID) [PMID 35819319]; POF1B (BioGRID) [PMID 35819319]; POLDIP3 (BioGRID) [PMID 35819319]; POLR1E (BioGRID) [PMID 34079125]; POLR1G (BioGRID) [PMID 34079125]; POM121C (BioGRID) [PMID 35819319]; POP1 (BioGRID) [PMID 35819319]; PPAN (BioGRID) [PMID 35819319]; PPIA (BioGRID) [PMID 35819319]; PPIG (BioGRID) [PMID 35819319]; PPIL2 (IntAct) [PMID 33509932]; PPM1G (BioGRID) [PMID 35819319]; PPP1R13L (BioGRID) [PMID 35819319]; PPP2CA (BioGRID) [PMID 35819319].
RNF113A interacts with PPP2R1A (BioGRID) [PMID 35819319]; PPP2R2A (BioGRID) [PMID 35819319]; PPP4C (BioGRID) [PMID 35819319]; PPP4R2 (BioGRID) [PMID 35819319]; PPP4R3A (BioGRID) [PMID 35819319]; PPP4R3B (BioGRID) [PMID 35819319]; PRDX1 (BioGRID) [PMID 35819319]; PRDX4 (BioGRID) [PMID 35819319]; PRKDC (BioGRID) [PMID 35819319]; PRKN (BioGRID) [PMID 35256949]; PRKRA (BioGRID) [PMID 35819319]; PRMT5 (BioGRID) [PMID 35819319]; PRP4K (BioGRID) [PMID 35819319]; PRPF19 (BioGRID) [PMID 35819319]; PRPF40A (BioGRID) [PMID 35819319]; PRPF6 (BioGRID) [PMID 35819319]; PRPF8 (IntAct/BioGRID) [PMID 33509932, 35819319]; PRRC2A (BioGRID) [PMID 35819319]; PRRC2B (BioGRID) [PMID 35819319]; PRRC2C (BioGRID) [PMID 35819319]; PSMA6 (BioGRID) [PMID 35831314]; PSPC1 (BioGRID) [PMID 35819319]; PTBP1 (BioGRID) [PMID 35819319]; PUF60 (BioGRID) [PMID 35819319]; PUM1 (BioGRID) [PMID 35819319].
RNF113A interacts with PUM2 (BioGRID) [PMID 35819319]; PUM3 (BioGRID) [PMID 35819319]; PWP1 (BioGRID) [PMID 35819319]; QARS1 (BioGRID) [PMID 35819319]; RAE1 (BioGRID) [PMID 35819319]; RANBP2 (BioGRID) [PMID 35819319]; RARA (BioGRID) [PMID 35819319]; RARS1 (BioGRID) [PMID 35819319]; RAVER1 (BioGRID) [PMID 35819319]; RBBP4 (BioGRID) [PMID 35819319]; RBBP6 (BioGRID) [PMID 35819319]; RBBP7 (BioGRID) [PMID 35819319]; RBM14 (BioGRID) [PMID 35819319]; RBM25 (BioGRID) [PMID 35819319]; RBM28 (BioGRID) [PMID 35819319]; RBM34 (BioGRID) [PMID 35819319]; RBM39 (IntAct/BioGRID) [PMID 22365833, 35819319]; RBM4 (BioGRID) [PMID 35819319]; RBM48 (IntAct) [PMID 33509932]; RBM8A (IntAct/BioGRID) [PMID 26496610]; RBMX2 (IntAct) [PMID 33509932]; RBX1 (BioGRID) [PMID 35819319]; RCC2 (BioGRID) [PMID 35819319]; RCN2 (BioGRID) [PMID 35819319]; RCOR1 (BioGRID) [PMID 35819319].
RNF113A interacts with RDX (BioGRID) [PMID 33961781]; REPIN1 (BioGRID) [PMID 35819319]; RERE (BioGRID) [PMID 35819319]; RFC1 (BioGRID) [PMID 35819319]; RFC3 (BioGRID) [PMID 35819319]; RIF1 (BioGRID) [PMID 34686315]; RIOX1 (BioGRID) [PMID 35819319]; RNF113B (BioGRID) [PMID 32460013]; RNPS1 (BioGRID) [PMID 35819319]; RP9 (BioGRID) [PMID 35819319]; RPA1 (BioGRID) [PMID 35819319]; RPAP1 (BioGRID) [PMID 35819319]; RPF2 (BioGRID) [PMID 35819319]; RPL10 (BioGRID) [PMID 35819319]; RPL10A (BioGRID) [PMID 35819319]; RPL11 (BioGRID) [PMID 35819319]; RPL12 (BioGRID) [PMID 35819319]; RPL13 (BioGRID) [PMID 35819319]; RPL13A (BioGRID) [PMID 35819319]; RPL14 (BioGRID) [PMID 35819319]; RPL15 (BioGRID) [PMID 35819319]; RPL17 (BioGRID) [PMID 35819319]; RPL18 (BioGRID) [PMID 35819319]; RPL18A (BioGRID) [PMID 35819319]; RPL19 (BioGRID) [PMID 35819319].
RNF113A interacts with RPL21 (BioGRID) [PMID 35819319]; RPL22 (BioGRID) [PMID 35819319]; RPL23 (BioGRID) [PMID 35819319]; RPL23A (BioGRID) [PMID 35819319]; RPL24 (BioGRID) [PMID 35819319]; RPL26 (BioGRID) [PMID 35819319]; RPL27 (BioGRID) [PMID 35819319]; RPL27A (BioGRID) [PMID 35819319]; RPL28 (BioGRID) [PMID 35819319]; RPL29 (BioGRID) [PMID 35819319]; RPL3 (BioGRID) [PMID 35819319]; RPL30 (BioGRID) [PMID 35819319]; RPL31 (BioGRID) [PMID 35819319]; RPL32 (BioGRID) [PMID 35819319]; RPL34 (BioGRID) [PMID 35819319]; RPL35 (BioGRID) [PMID 35819319]; RPL35A (BioGRID) [PMID 35819319]; RPL36 (BioGRID) [PMID 35819319]; RPL36A (BioGRID) [PMID 35819319]; RPL36AL (BioGRID) [PMID 35819319]; RPL37A (BioGRID) [PMID 35819319]; RPL38 (BioGRID) [PMID 35819319]; RPL4 (BioGRID) [PMID 35819319]; RPL5 (BioGRID) [PMID 35819319]; RPL6 (BioGRID) [PMID 35819319].
RNF113A interacts with RPL7 (BioGRID) [PMID 35819319]; RPL7A (BioGRID) [PMID 35819319]; RPL8 (BioGRID) [PMID 35819319]; RPL9 (BioGRID) [PMID 35819319]; RPL9P7 (BioGRID) [PMID 35819319]; RPL9P8 (BioGRID) [PMID 35819319]; RPLP0 (BioGRID) [PMID 35819319]; RPLP1 (BioGRID) [PMID 35819319]; RPLP2 (BioGRID) [PMID 35819319]; RPN2 (BioGRID) [PMID 35819319]; RPP38 (BioGRID) [PMID 35819319]; RPS10 (BioGRID) [PMID 35819319]; RPS11 (BioGRID) [PMID 35819319]; RPS12 (BioGRID) [PMID 35819319]; RPS13 (BioGRID) [PMID 35819319]; RPS14 (BioGRID) [PMID 35819319]; RPS15 (BioGRID) [PMID 35819319]; RPS15A (BioGRID) [PMID 35819319]; RPS16 (BioGRID) [PMID 35819319]; RPS17 (BioGRID) [PMID 35819319]; RPS18 (BioGRID) [PMID 35819319]; RPS19 (BioGRID) [PMID 35819319]; RPS2 (BioGRID) [PMID 35819319]; RPS20 (BioGRID) [PMID 35819319]; RPS23 (BioGRID) [PMID 35819319].
RNF113A interacts with RPS24 (BioGRID) [PMID 35819319]; RPS26 (BioGRID) [PMID 35819319]; RPS27 (BioGRID) [PMID 35819319]; RPS27A (BioGRID) [PMID 35819319]; RPS28 (BioGRID) [PMID 35819319]; RPS3 (BioGRID) [PMID 35819319]; RPS3A (BioGRID) [PMID 35819319]; RPS4X (BioGRID) [PMID 35819319]; RPS5 (BioGRID) [PMID 35819319]; RPS6 (BioGRID) [PMID 35819319]; RPS8 (BioGRID) [PMID 35819319]; RPS9 (BioGRID) [PMID 35819319]; RRBP1 (BioGRID) [PMID 35819319]; RRP12 (BioGRID) [PMID 35819319]; RRP15 (BioGRID) [PMID 35819319]; RRP1B (BioGRID) [PMID 35819319]; RRS1 (BioGRID) [PMID 35819319]; RSBN1 (BioGRID) [PMID 35819319]; RSL1D1 (BioGRID) [PMID 35819319]; RSL24D1 (BioGRID) [PMID 35819319]; RTCB (BioGRID) [PMID 35819319]; RUVBL1 (BioGRID) [PMID 35819319]; RUVBL2 (BioGRID) [PMID 35819319]; SAMHD1 (BioGRID) [PMID 35819319]; SAP130 (BioGRID) [PMID 35819319].
RNF113A interacts with SAP18 (BioGRID) [PMID 35819319]; SART1 (BioGRID) [PMID 35819319]; SART3 (BioGRID) [PMID 35819319]; SCAMP3 (BioGRID) [PMID 35819319]; SCD (BioGRID) [PMID 35819319]; SCNM1 (IntAct) [PMID 33509932]; SDHA (BioGRID) [PMID 35819319]; SDHB (BioGRID) [PMID 35819319]; SEC16A (BioGRID) [PMID 35819319]; SEMA3C (BioGRID) [PMID 35819319]; SENP5 (BioGRID) [PMID 35819319]; SERBP1 (BioGRID) [PMID 35819319]; SF3B1 (IntAct/BioGRID) [PMID 33509932, 35819319]; SF3B2 (IntAct/BioGRID) [PMID 22365833, 33509932, 35819319]; SF3B3 (IntAct) [PMID 33509932]; SF3B4 (IntAct) [PMID 33509932]; SF3B5 (IntAct) [PMID 33509932]; SF3B6 (IntAct) [PMID 33509932]; SFPQ (BioGRID) [PMID 35819319]; SGPL1 (BioGRID) [PMID 35819319]; SHMT2 (BioGRID) [PMID 35819319]; SIK3 (BioGRID) [PMID 35819319]; SIN3A (BioGRID) [PMID 35819319]; SKP1 (BioGRID) [PMID 35819319]; SLC25A1 (BioGRID) [PMID 35819319].
RNF113A interacts with SLC25A10 (BioGRID) [PMID 35819319]; SLC25A11 (BioGRID) [PMID 35819319]; SLC25A13 (BioGRID) [PMID 35819319]; SLC25A22 (BioGRID) [PMID 35819319]; SLC25A3 (BioGRID) [PMID 35819319]; SLC25A5 (BioGRID) [PMID 35819319]; SLC25A6 (BioGRID) [PMID 35819319]; SLC2A1 (BioGRID) [PMID 35819319]; SLC7A5 (BioGRID) [PMID 35819319]; SMYD3 (BioGRID) [PMID 35819319]; SNIP1 (IntAct/BioGRID) [PMID 30404004, 33509932]; SNRNP200 (IntAct/BioGRID) [PMID 22365833, 33509932, 34686315, 35819319]; SNRNP40 (IntAct) [PMID 33509932]; SNRNP70 (BioGRID) [PMID 35819319]; SNRPB (IntAct) [PMID 33509932]; SNRPD1 (IntAct) [PMID 33509932]; SNRPD2 (IntAct) [PMID 33509932]; SNRPD3 (IntAct/BioGRID) [PMID 33509932, 35819319]; SNRPE (IntAct) [PMID 33509932]; SNRPF (IntAct) [PMID 33509932]; SNRPG (IntAct) [PMID 33509932]; SNRPN (BioGRID) [PMID 35819319]; SNU13 (BioGRID) [PMID 35819319]; SNW1 (IntAct) [PMID 33509932]; SPATS2 (BioGRID) [PMID 35819319].
RNF113A interacts with SPICE1 (BioGRID) [PMID 35819319]; SQSTM1 (BioGRID) [PMID 35819319]; SREK1 (BioGRID) [PMID 35819319]; SRP19 (BioGRID) [PMID 35819319]; SRP68 (BioGRID) [PMID 35819319]; SRPK2 (BioGRID) [PMID 35819319]; SRRM1 (IntAct/BioGRID) [PMID 33509932, 35819319]; SRRM2 (IntAct/BioGRID) [PMID 33509932, 34686315, 35819319]; SRSF1 (BioGRID) [PMID 35819319]; SRSF11 (BioGRID) [PMID 35819319]; SRSF3 (BioGRID) [PMID 35819319]; SRSF6 (BioGRID) [PMID 35819319]; SRSF7 (BioGRID) [PMID 35819319]; SSB (BioGRID) [PMID 35819319]; SSR4 (BioGRID) [PMID 35819319]; STAU1 (BioGRID) [PMID 35819319]; STAU2 (BioGRID) [PMID 35819319]; SUDS3 (BioGRID) [PMID 35819319]; SULF2 (BioGRID) [PMID 35819319]; SUN2 (BioGRID) [PMID 35819319]; SURF6 (BioGRID) [PMID 35819319]; SYNCRIP (BioGRID) [PMID 35819319]; TAF15 (BioGRID) [PMID 35819319]; TAF4 (BioGRID) [PMID 35819319]; TAF6 (BioGRID) [PMID 35819319].
RNF113A interacts with TARBP2 (BioGRID) [PMID 35819319]; TARDBP (BioGRID) [PMID 35819319]; TBL2 (BioGRID) [PMID 35819319]; TBX2 (BioGRID) [PMID 35819319]; TCOF1 (BioGRID) [PMID 35819319]; TECR (BioGRID) [PMID 35819319]; TERF2 (IntAct/BioGRID) [PMID 21044950]; TES (BioGRID) [PMID 28378594]; TET2 (BioGRID) [PMID 35819319]; TFB2M (BioGRID) [PMID 35819319]; THRAP3 (BioGRID) [PMID 35819319]; TIMM23 (BioGRID) [PMID 35819319]; TIPARP (BioGRID) [PMID 35439318]; TMEM33 (BioGRID) [PMID 35819319]; TMPO (BioGRID) [PMID 35819319]; TNIP2 (BioGRID) [PMID 27609421]; TNRC18 (BioGRID) [PMID 35819319]; TNRC6A (BioGRID) [PMID 35819319]; TNRC6B (BioGRID) [PMID 35819319]; TRA2B (BioGRID) [PMID 35819319]; TRERF1 (BioGRID) [PMID 35819319]; TRIM28 (BioGRID) [PMID 35819319]; TRIM56 (BioGRID) [PMID 35819319]; TRIM8 (IntAct/BioGRID) [PMID 22493164]; TRIP6 (BioGRID) [PMID 35819319].
RNF113A interacts with TRMT1L (BioGRID) [PMID 35819319]; TRPS1 (BioGRID) [PMID 35819319]; TSPYL1 (BioGRID) [PMID 35819319]; TSPYL5 (BioGRID) [PMID 35819319]; TUBA1B (BioGRID) [PMID 35819319]; TUBA1C (BioGRID) [PMID 35819319]; TUBB (BioGRID) [PMID 35819319]; TUBB3 (BioGRID) [PMID 35819319]; TUBB4B (BioGRID) [PMID 35819319]; TUBB6 (BioGRID) [PMID 35819319]; TUBB8 (BioGRID) [PMID 35819319]; TUBG1 (BioGRID) [PMID 35819319]; TUFM (BioGRID) [PMID 35819319]; TXN (BioGRID) [PMID 35819319]; TXNDC5 (BioGRID) [PMID 35819319]; U2AF1 (BioGRID) [PMID 35819319]; U2AF2 (BioGRID) [PMID 35819319]; U2SURP (BioGRID) [PMID 35819319]; UBA52 (BioGRID) [PMID 35819319]; UBAP2L (BioGRID) [PMID 35819319]; UBB (BioGRID) [PMID 35819319]; UBC (BioGRID) [PMID 35819319]; UBE2D3 (BioGRID) [PMID 34686315, 35819319]; UBE2U (IntAct/BioGRID) [PMID 19690564]; UBR5 (BioGRID) [PMID 35819319].
RNF113A interacts with UBTF (BioGRID) [PMID 35819319]; UPF1 (BioGRID) [PMID 35819319]; UQCRC2 (BioGRID) [PMID 35819319]; USP10 (BioGRID) [PMID 35819319]; USP54 (BioGRID) [PMID 35819319]; UTP20 (BioGRID) [PMID 35819319]; VDAC1 (BioGRID) [PMID 35819319]; VDAC2 (BioGRID) [PMID 35819319]; VEZF1 (BioGRID) [PMID 35819319]; VIM (BioGRID) [PMID 35819319]; WDR12 (BioGRID) [PMID 35819319]; WDR18 (BioGRID) [PMID 35819319]; WDR5 (BioGRID) [PMID 35819319]; XPO5 (BioGRID) [PMID 35819319]; XRCC5 (BioGRID) [PMID 35819319]; XRCC6 (BioGRID) [PMID 35819319]; XRN2 (BioGRID) [PMID 35819319]; YBX1 (BioGRID) [PMID 35819319]; YBX2 (BioGRID) [PMID 35819319]; YBX3 (BioGRID) [PMID 35819319]; YLPM1 (BioGRID) [PMID 35819319]; YTHDF2 (BioGRID) [PMID 35819319]; ZBTB11 (BioGRID) [PMID 35819319]; ZC3H18 (BioGRID) [PMID 35819319]; ZC3H4 (BioGRID) [PMID 35819319].
RNF113A interacts with ZC3HAV1 (BioGRID) [PMID 35819319]; ZFP62 (BioGRID) [PMID 35819319]; ZFR (BioGRID) [PMID 35819319]; ZNF22 (BioGRID) [PMID 35819319]; ZNF467 (BioGRID) [PMID 35819319]; ZNF609 (BioGRID) [PMID 35819319]; ZNF668 (BioGRID) [PMID 35819319]; ZNF703 (BioGRID) [PMID 35819319]; ZNF770 (BioGRID) [PMID 35819319]; ZNF800 (BioGRID) [PMID 35819319]; ZNF888 (BioGRID) [PMID 35819319]; ZRANB1 (BioGRID) [PMID 35944360]; ZRANB2 (BioGRID) [PMID 35819319]; ZYX (BioGRID) [PMID 35819319].